Organism: Homo sapiens
Source: PANTHER Pathway, Enrichment Map gene sets

Genes (19):
CRMP1, RAC2, RAC1, ARHGEF1, CDK5, RHOA, FRK, PLXNA1, SEMA3A, DPYSL2, DPYSL5, FYN, DPYS, SEMA4D, DPYSL4, PAK1, NRP1, PLXNB1, FES

Pathway: Axon guidance mediated by semaphorins
Identifier: P00007
